Organism: Rattus norvegicus
Source: Rat Genome Database disease ontology annotations
Evidence codes: ISO sequence orthology

Genes annotated directly (1):
- Inava (innate immunity activator): ISO from OMIM; ISO from ClinVar PMID:21983784

Disease: inflammatory bowel disease 29
An inflammatory bowel disease that has material basis in heterozygous mutation in the INAVA gene on chromosome 1q32.1.
Identifier: DOID:0112155
Synonyms: IBD29
Parent terms: is a inflammatory bowel disease; is a autosomal dominant disease
